# specification of segmental identity, abdomen

Organism: Drosophila melanogaster
Source: Gene Ontology annotations
Aspect: biological process
Evidence codes: IMP mutant phenotype

The specification of the characteristic structures of the abdominal segments following establishment of segment boundaries. Identity is considered to be the aggregate of characteristics by which a structure is recognized.

Genes annotated directly (4):
- Abd-B (Abdominal B): involved in, IMP PMID:16818450; IMP PMID:16971094
- caly (calypso): involved in, IMP PMID:17717194
- Pc (Polycomb): involved in, IMP PMID:15893978
- rt (rotated abdomen): involved in, IMP PMID:8650217

Identifier: GO:0007385
Parent terms: is a specification of segmental identity, trunk
